Organism: Homo sapiens
Source: MSigDB 2026.2.Hs, GO biological process

Members (132):
- ADRB2 (adrenoceptor beta 2)
- AKTIP (AKT interacting protein)
- ALDH7A1 (aldehyde dehydrogenase 7 family member A1)
- ALS2 (alsin Rho guanine nucleotide exchange factor ALS2)
- ANKFY1 (ankyrin repeat and FYVE domain containing 1)
- AP1G1 (adaptor related protein complex 1 subunit gamma 1)
- AP3D1 (adaptor related protein complex 3 subunit delta 1)
- AP3M1 (adaptor related protein complex 3 subunit mu 1)
- AP4M1 (adaptor related protein complex 4 subunit mu 1)
- ARL8A (ARF like GTPase 8A)
- ARL8B (ARF like GTPase 8B)
- ARSB (arylsulfatase B)
- ATG14 (autophagy related 14)
- ATP13A2 (ATPase cation transporting 13A2)
- BECN1 (beclin 1)
- BECN2 (beclin 2)
- BIN1 (bridging integrator 1)
- C9orf72 (C9orf72-SMCR8 complex subunit)
- CCDC91 (coiled-coil domain containing 91)
- CHMP1A (charged multivesicular body protein 1A)
- CHMP1B (charged multivesicular body protein 1B)
- CHMP2A (charged multivesicular body protein 2A)
- CHMP2B (charged multivesicular body protein 2B)
- CHMP3 (charged multivesicular body protein 3)
- CHMP4A (charged multivesicular body protein 4A)
- CHMP4B (charged multivesicular body protein 4B)
- CHMP4BP1 (charged multivesicular body protein 4B pseudogene 1)
- CHMP4C (charged multivesicular body protein 4C)
- CHMP5 (charged multivesicular body protein 5)
- CHMP6 (charged multivesicular body protein 6)
- CHMP7 (charged multivesicular body protein 7)
- CLN3 (CLN3 lysosomal/endosomal transmembrane protein, battenin)
- CLU (clusterin)
- DCTN1 (dynactin subunit 1)
- DENND3 (DENN domain containing 3)
- DTX3L (deltex E3 ubiquitin ligase 3L)
- EHD3 (EH domain containing 3)
- EPG5 (ectopic P-granules 5 autophagy tethering factor)
- FHIP1B (FHF complex subunit HOOK interacting protein 1B)
- GAK (cyclin G associated kinase)
- GCC2 (GRIP and coiled-coil domain containing 2)
- GGA3 (golgi associated, gamma adaptin ear containing, ARF binding protein 3)
- GNPTAB (N-acetylglucosamine-1-phosphate transferase subunits alpha and beta)
- GNPTG (N-acetylglucosamine-1-phosphate transferase subunit gamma)
- GPRASP1 (G protein-coupled receptor associated sorting protein 1)
- GRAMD1B (GRAM domain containing 1B)
- GRN (granulin precursor)
- HGS (hepatocyte growth factor-regulated tyrosine kinase substrate)
- HGSNAT (heparan-alpha-glucosaminide N-acetyltransferase)
- HMGXB4 (HMG-box containing 4)
- HOOK1 (hook microtubule tethering protein 1)
- HOOK2 (hook microtubule tethering protein 2)
- HOOK3 (hook microtubule tethering protein 3)
- HSPA1A (heat shock protein family A (Hsp70) member 1A)
- HSPA8 (heat shock protein family A (Hsp70) member 8)
- IGF2R (insulin like growth factor 2 receptor)
- KIF13A (kinesin family member 13A)
- LAMP1 (lysosome associated membrane protein 1)
- LAMP2 (lysosome associated membrane protein 2)
- LAPTM5 (lysosomal protein transmembrane 5)
- LRP1 (LDL receptor related protein 1)
- LRRK2 (leucine rich repeat kinase 2)
- LYSET (lysosomal enzyme trafficking factor)
- LYST (lysosomal trafficking regulator)
- M6PR (mannose-6-phosphate receptor, cation dependent)
- MFSD1 (major facilitator superfamily domain containing 1)
- MGRN1 (mahogunin ring finger 1)
- MTM1 (myotubularin 1)
- MVB12A (multivesicular body subunit 12A)
- NAGPA (N-acetylglucosamine-1-phosphodiester alpha-N-acetylglucosaminidase)
- NCOA4 (nuclear receptor coactivator 4)
- NEDD4 (NEDD4 E3 ubiquitin protein ligase)
- NPC1 (NPC intracellular cholesterol transporter 1)
- NPC2 (NPC intracellular cholesterol transporter 2)
- OSBPL1A (oxysterol binding protein like 1A)
- PCSK9 (proprotein convertase subtilisin/kexin type 9)
- PIK3C3 (phosphatidylinositol 3-kinase catalytic subunit type 3)
- PIK3R4 (phosphoinositide-3-kinase regulatory subunit 4)
- PINK1 (PTEN induced kinase 1)
- PLEKHF1 (pleckstrin homology and FYVE domain containing 1)
- PLEKHF2 (pleckstrin homology and FYVE domain containing 2)
- PLEKHM1 (pleckstrin homology and RUN domain containing M1)
- PRKN (parkin RBR E3 ubiquitin protein ligase)
- PSAP (prosaposin)
- RAB12 (RAB12, member RAS oncogene family)
- RAB7A (RAB7A, member RAS oncogene family)
- RAB7B (RAB7B, member RAS oncogene family)
- RBSN (rabenosyn, RAB effector)
- RHOB (ras homolog family member B)
- RILP (Rab interacting lysosomal protein)
- RUFY4 (RUN and FYVE domain containing 4)
- SCARB2 (scavenger receptor class B member 2)
- SCYL2 (SCY1 like pseudokinase 2)
- SLC17A9 (solute carrier family 17 member 9)
- SLC30A2 (solute carrier family 30 member 2)
- SLC30A3 (solute carrier family 30 member 3)
- SLC30A4 (solute carrier family 30 member 4)
- SLC45A1 (solute carrier family 45 member 1)
- SNAPIN (SNAP associated protein)
- SNX16 (sorting nexin 16)
- SNX27 (sorting nexin 27)
- SNX32 (sorting nexin 32)
- SORL1 (sortilin related receptor 1)
- SORT1 (sortilin 1)
- SPTBN5 (spectrin beta, non-erythrocytic 5)
- STBD1 (starch binding domain 1)
- STX11 (syntaxin 11)
- TGFBRAP1 (transforming growth factor beta receptor associated protein 1)
- TMEM106B (transmembrane protein 106B)
- TPCN2 (two pore segment channel 2)
- TRAK1 (trafficking kinesin protein 1)
- TRAK2 (trafficking kinesin protein 2)
- UBXN6 (UBX domain protein 6)
- USE1 (unconventional SNARE in the ER 1)
- VAMP7 (vesicle associated membrane protein 7)
- VCP (valosin containing protein)
- VIPAS39 (VPS33B interacting protein, apical-basolateral polarity regulator, spe-39 homolog)
- VPS11 (VPS11 core subunit of CORVET and HOPS complexes)
- VPS16 (VPS16 core subunit of CORVET and HOPS complexes)
- VPS18 (VPS18 core subunit of CORVET and HOPS complexes)
- VPS33A (VPS33A core subunit of CORVET and HOPS complexes)
- VPS35 (VPS35 retromer complex component)
- VPS39 (VPS39 subunit of HOPS complex)
- VPS41 (VPS41 subunit of HOPS complex)
- VPS4A (vacuolar protein sorting 4 homolog A)
- VPS4B (vacuolar protein sorting 4 homolog B)
- VPS51 (VPS51 subunit of GARP complex)
- VPS52 (VPS52 subunit of GARP complex)
- VPS53 (VPS53 subunit of GARP complex)
- VPS54 (VPS54 subunit of GARP complex)
- WASH3P (WASP family homolog 3, pseudogene)
- ZFYVE16 (zinc finger FYVE-type containing 16)

Set: GOBP_LYSOSOMAL_TRANSPORT
lysosomal transport
Exact source: GO:0007041
